Disease: NEURODEVELOPMENTAL DISORDER WITH HYPOTONIA AND AUTISTIC FEATURES WITH OR WITHOUT HYPERKINETIC MOVEMENTS
Species: Homo sapiens
Database: Rat Genome Database disease ontology annotations
Description: A disease that is characterized by axial hypotonia apparent from birth, global developmental delay with impaired intellectual development and poor or absent language acquisition, and behavioral abnormalities, including autistic features, poor social interaction, and hang-wringing. Most patients have childhood-onset seizures that are usually responsive to medication.
Identifier: DOID:9005460
Synonyms: NEDHAHM; VAMP2-RELATED CONDITION
Parent terms: is a autistic disorder; is a Neurodevelopmental Disorders; is a Muscle Hypotonia
Evidence codes: IAGP association of genotype and phenotype

Genes annotated directly (1):
- VAMP2 (vesicle associated membrane protein 2): IAGP from ClinVar; IAGP from OMIM; IAGP from ClinVar PMID:11691998; 1 more
